glutaryl-CoA dehydrogenase activity
Aspergillus nidulans FGSC A4, Gene Ontology annotations

Catalysis of the reaction: glutaryl-CoA + 2 H+ + oxidized [electron-transfer flavoprotein] = (2E)-butenoyl-CoA + CO2 + reduced [electron-transfer flavoprotein].

Identifier: GO:0004361
Parent terms: is a acyl-CoA dehydrogenase activity
Aspect: molecular function
Evidence codes: IBA biological aspect of ancestor; IEA electronic annotation

Genes annotated directly (1):
- ANIA_02762 (acyl-CoA dehydrogenase): enables, IBA; IEA
